peroxisome biogenesis disorder 4A
Xenopus laevis, Alliance of Genome Resources disease annotations

A Zellweger syndrome that has material basis in homozygous or compound heterozygous mutation in the PEX6 gene on chromosome 6p21.1.

Identifier: DOID:0080479
Synonyms: PBD4A; PEROXISOME BIOGENESIS DISORDER 4A (ZELLWEGER); peroxisome biogenesis disorder, complementation group 4
Parent terms: is a peroxisomal biogenesis disorder; is a Zellweger syndrome
Evidence codes: IEA electronic annotation

Associated genes (1):
- pex6.S (peroxisomal biogenesis factor 6 S homeolog): implicated via orthology, IEA based on PEX6 (Hsa)
